PMC3127250__F1
Homo sapiens, Harmonizome dataset PFOCR Pathway Figure Associations 2024

Autophagy and the integrated stress response (Pathway Figure Optical Character Recognition, )

Study: PMC3127250
Link: https://pfocr.wikipathways.org/figures/PMC3127250__F1.html
Set type: pathway
Association: protein-pathway associations extracted from figures in published literature
Measurement: association by literature curation

Genes (11):
AMBRA1, ATG10, ATG12, ATG13, ATG3, ATG7, MTOR, ULK1, ULK2, UVRAG, VMP1
